Organism: Homo sapiens
Source: Enrichr library Jensen COMPARTMENTS
Set type: proteins located in a subcellular compartment
Resource: http://compartments.jensenlab.org/

Genes (12):
- MNAT1 (MNAT1 component of CDK activating kinase)
- ERCC3 (ERCC excision repair 3, TFIIH core complex helicase subunit)
- CCNH (cyclin H)
- MMS19 (MMS19 cytosolic iron-sulfur assembly component)
- ERCC2 (ERCC excision repair 2, TFIIH core complex helicase subunit)
- GTF2H3 (general transcription factor IIH subunit 3)
- CCNT2 (cyclin T2)
- CDK9 (cyclin dependent kinase 9)
- CCNT1 (cyclin T1)
- GTF2H2 (general transcription factor IIH subunit 2)
- GTF2H1 (general transcription factor IIH subunit 1)
- GTF2H4 (general transcription factor IIH subunit 4)

Gene list: carboxy-terminal domain protein kinase complex
